Organism: Homo sapiens
Source: ChEA3 tissue library, other lower GI
Content: genes co-expressed with the factor in samples of this tissue

Co-expressed genes (300):
FBXO11, ZBTB33, SLC25A46, LEMD3, CGGBP1, CNOT6, ZNF770, FMR1, ELMOD2, FAR1, RB1, TMED7, DCUN1D1, ZDHHC17, MANEA, ZDHHC20, CCNJ, AGPS, ATAD1, FAM8A1, UBA5, ZNF12, TRAPPC13, SMARCA5, PPP4R3B,
ZBTB41, HS2ST1, BMI1, MBTD1, PTAR1, AGL, IPO7, DCK, RNF139, SLC25A40, UBA6, LANCL1, FBXO3, ZNF24, RBM27, SMIM13, MIS12, RANBP6, GNPDA2, CPNE3, RMP64, CMTR2, SLC25A36, FBXL3, NEDD1,
YTHDC2, RCHY1, TWF1, G3BP1, ZNF354C, BNIP2, MIER3, SMARCAD1, TIGD7, DCUN1D4, EPM2AIP1, GTF2A1, MYSM1, HNRNPU, SCOC, IMPACT, RBAK, MAP3K2, POT1, UBA3, SRP9, LRRC40, ZBTB1, WDR26, SLC30A9,
PRDM10, ZBTB6, MFAP3, HAUS6, DPP8, ATF2, UHMK1, CHIC1, FBXO30, MARCHF7, INTS2, C2CD5, TMEM123, YES1, NAA30, TNKS2, BCLAF1, PNRC2, DNAJB14, PPP3R1, TMX3, UBE2D3, LTN1, PURB, BZW1,
CASD1, PAIP1, PAXBP1, YOD1, PPP1CB, MTX3, PJA2, SOCS4, TMEM168, SNX14, MARCHF5, RPRD1A, FAM76B, DDX6, CBFB, QKI, CHUK, ZBTB26, AZIN1, ZBTB11, LYSMD3, SCYL2, ZNF181, CARNMT1, TASOR,
SRSF1, STT3B, IREB2, STRN, PTBP3, BIRC2, SMAD4, WDR36, PCMTD1, RBM26, ZNF17, DDX3X, CPSF6, NXT2, DCAF17, ZNF25, FAM13B, TBCEL, ZHX1, TRUB1, GXYLT1, INTS6L, MAP3K7, ZNF146, BTBD1,
FHIP2A, PDCD6IP, MSL2, BBS10, NUFIP2, RCOR3, PPM1A, SRSF10, ZBTB44, ZRANB2, SLC35A5, AP1S2, MICU2, TMEM106B, XPO1, PHF10, TMEM167A, TAF5, PRKAR1A, ERGIC2, NFYB, SYNCRIP, ABCE1, ZNF92, DCLRE1A,
ZXDB, ABHD13, TRIM23, KLHL9, UBE3A, TTC14, PPP3CB, RAB11FIP2, FEM1C, ETAA1, STXBP3, STAM2, HCFC2, RRM2B, RNF138, TENT2, ZNF655, TRMT1L, NUDT21, YAP1, TNPO1, CDC50A, ZFP1, PDIK1L, PUM2,
TOP2B, TAS2R20, IGIP, ZMYND11, RPE, PCMTD2, SIRT1, RAP2A, NRAS, FEM1B, KCTD9, APPL1, PAN3, ETV3, NUP54, TRAPPC6B, EXOC5, HLTF, RNF146, DIPK2A, FKTN, SPCS3, MIER1, USPL1, G2E3,
OSBPL8, FAM20B, ERI1, ATG4C, ZNF107, G3BP2, ZNF117, PRKD3, SMIM15, VAMP7, SOS1, HECTD2, OSBPL11, CEPT1, CPOX, ADAM10, CAPN7, BPNT2, POLI, TMEM263, PRPF39, TAF1A, RABGGTB, TMED8, LIG4,
FBXO28, CLDN12, ZNF654, CAPZA1, TBC1D15, API5, POLR2B, ANKRD13C, FPGT, RBM18, MTFR1, SAMTOR, CBR4, SGPP1, TLCD4-RWDD3, CD46, SHLD2, SLC25A24, ZNF180, MINDY3, BRWD3, NFYA, CEP120, BRAF, USO1,
OPA1, LARP4, DPY19L4, ZNF780B, GPR180, SNX16, TBC1D23, STAG2, EFCAB7, VPS54, NMD3, FRS2, ARL5B, PRKAA1, ETNK1, CREBZF, DESI2, SPAST, CCNC, ZNF700, MIB1, TIA1, ALG10B, ZNF33A, NUP58

Transcription factor: GABPA (GA binding protein transcription factor subunit alpha)
